Gene set: sarcoplasmic reticulum
Species: Homo sapiens
Database: Harmonizome dataset COMPARTMENTS Curated Protein Localization Evidence Scores
Description: A fine reticular network of membrane-limited elements that pervades the sarcoplasm of a muscle cell; continuous over large portions of the cell and with the nuclear envelope; that part of the endoplasmic reticulum specialized for calcium release, uptake and storage. (Gene Ontology, GO_0016529)
Set type: cellular component
Association: protein-cellular component associations by integrating evidence from manual literature curation
Measurement: association by literature curation

Genes (57):
- ART1 (ADP-ribosyltransferase 1)
- ATP2A3 (ATPase sarcoplasmic/endoplasmic reticulum Ca2+ transporting 3)
- ATP2A2 (ATPase sarcoplasmic/endoplasmic reticulum Ca2+ transporting 2)
- SYNE1 (spectrin repeat containing nuclear envelope protein 1)
- SYNE2 (spectrin repeat containing nuclear envelope protein 2)
- SRI (sorcin)
- AKAP6 (A-kinase anchoring protein 6)
- SLN (sarcolipin)
- ATP2A1 (ATPase sarcoplasmic/endoplasmic reticulum Ca2+ transporting 1)
- HRC (histidine rich calcium binding protein)
- CCDC78 (coiled-coil domain containing 78)
- S100A1 (S100 calcium binding protein A1)
- RYR2 (ryanodine receptor 2)
- TRDN (triadin)
- ASPH (aspartate beta-hydroxylase)
- GSTM2 (glutathione S-transferase mu 2)
- RYR1 (ryanodine receptor 1)
- RYR3 (ryanodine receptor 3)
- DMPK (DM1 protein kinase)
- TMEM38B (transmembrane protein 38B)
- THBS4 (thrombospondin 4)
- THBS1 (thrombospondin 1)
- NOS1 (nitric oxide synthase 1)
- JPH4 (junctophilin 4)
- JPH1 (junctophilin 1)
- CASQ2 (calsequestrin 2)
- CASQ1 (calsequestrin 1)
- TMEM38A (transmembrane protein 38A)
- JPH2 (junctophilin 2)
- JPH3 (junctophilin 3)
- FKBP1A (FKBP prolyl isomerase 1A)
- CHERP (calcium homeostasis endoplasmic reticulum protein)
- CALR (calreticulin)
- SRL (sarcalumenin)
- CALU (calumenin)
- JSRP1 (junctional sarcoplasmic reticulum protein 1)
- IRAG1 (inositol 1,4,5-triphosphate receptor associated 1)
- ITPR2 (inositol 1,4,5-trisphosphate receptor type 2)
- FKBP1B (FKBP prolyl isomerase 1B)
- PLN (phospholamban)
- CAMK2D (calcium/calmodulin dependent protein kinase II delta)
- CAMK2B (calcium/calmodulin dependent protein kinase II beta)
- ANK1 (ankyrin 1)
- HAX1 (HCLS1 associated protein X-1)
- CAMK2G (calcium/calmodulin dependent protein kinase II gamma)
- TMEM109 (transmembrane protein 109)
- SAR1A (secretion associated Ras related GTPase 1A)
- ITPR1 (inositol 1,4,5-trisphosphate receptor type 1)
- ANK3 (ankyrin 3)
- DHRS7C (dehydrogenase/reductase 7C)
- CACNA2D1 (calcium voltage-gated channel auxiliary subunit alpha2delta 1)
- CACNA1S (calcium voltage-gated channel subunit alpha1 S)
- AGL (amylo-alpha-1,6-glucosidase and 4-alpha-glucanotransferase)
- POMT1 (protein O-mannosyltransferase 1)
- CACNB1 (calcium voltage-gated channel auxiliary subunit beta 1)
- CA4 (carbonic anhydrase 4)
- RTN2 (reticulon 2)
